Gene set: Abnormal Corticosterone Level MP:0003963
Species: Mus musculus
Database: Enrichr library MGI Mammalian Phenotype Level 4 2024
Set type: genes associated with a phenotype
Resource: http://www.informatics.jax.org/

Genes (13):
Ndufa1, Cyp11a1, Nr5a1, Chga, Slc18a2, Agtr2, Myg1, Crh, Acd, Crhr1, Adcy8, Lep, Hsd11b1
